# positive regulation of vasoconstriction

Organism: Homo sapiens
Source: miEAA, miRPathDB GO Biological process mature

microRNAs (10):
- hsa-miR-133a-5p
- hsa-miR-29b-3p
- hsa-miR-27a-5p
- hsa-miR-146a-5p
- hsa-miR-29a-3p
- hsa-miR-219a-5p
- hsa-miR-200a-3p
- hsa-miR-206
- hsa-miR-146b-5p
- hsa-miR-133b
